GO term: U4/U6 x U5 tri-snRNP complex
Species: Sus scrofa
Database: Gene Ontology annotations
Description: A ribonucleoprotein complex that is formed by the association of the U4/U6 and U5 snRNPs.
Identifier: GO:0046540
Synonyms: U4/U6.U5 snRNP complex
Parent terms: is a spliceosomal tri-snRNP complex
Aspect: cellular component
Evidence codes: IBA biological aspect of ancestor; IEA electronic annotation; ISS sequence or structural similarity

Genes annotated directly (2):
- SNRPD2 (small nuclear ribonucleoprotein D2 polypeptide): part of, ISS
- SNRPE (small nuclear ribonucleoprotein polypeptide E): part of, IBA; IEA; ISS

Genes annotated directly: part of, IBA (6):
A0A287BAW7, SNRPN, ZMAT2, A0A287AZB7, PRPF18, A0A286ZN63

Genes annotated directly: part of, IEA; IBA (4):
- TXNL4A (thioredoxin like 4A)
- LOC100738508 (thioredoxin-like protein 4B)
- PRPF3 (pre-mRNA processing factor 3)
- SART1 (spliceosome associated factor 1, recruiter of U4/U6.U5 tri-snRNP)

Genes annotated directly: part of, IBA; IEA (7):
A0A287AJR4, EFTUD2, LOC100624586, LSM2, LSM5, PRPF4, PRPF6

Genes annotated directly: part of, IEA (15):
SNU13, USP39, LSM3, SNRNP27, RBM42, SNRNP40, Sus scrofa (pig) U4 spliceosomal RNA (ENSSSCG00000044578.1, ENSSSCG00030019557.1, ENSSSCG00045021534.1, ENSSSCG00055015279.1), PRPF8, LSM4, PRPF31, DDX23, SNRPG, SNRPF, LSM8, SNRPD1

Complexes and other annotated entities (150):
- lncRNA (ENSSSCG00015054476.1): part of, IEA
- U6 spliceosomal RNA (ENSSSCG00005000461.1): part of, IEA
- lncRNA (ENSSSCG00045007986.1): part of, IEA
- lncRNA (ENSSSCG00035065859.1): part of, IEA
- lncRNA (ENSSSCG00055030067.1): part of, IEA
- U5 spliceosomal RNA (ENSSSCG00070011810.1): part of, IEA
- lncRNA (ENSSSCG00040049974.1): part of, IEA
- lncRNA (ENSSSCG00015034663.1): part of, IEA
- lncRNA (ENSSSCG00000054918.1): part of, IEA
- lncRNA (ENSSSCG00050044530.1): part of, IEA
- lncRNA (ENSSSCG00030022542.1): part of, IEA
- lncRNA (ENSSSCG00000058691.1): part of, IEA
- lncRNA (ENSSSCG00060018882.1): part of, IEA
- lncRNA (ENSSSCG00040022104.1): part of, IEA
- U6 spliceosomal RNA (ENSSSCG00070023242.1): part of, IEA
- lncRNA (ENSSSCG00015061671.1): part of, IEA
- lncRNA (ENSSSCG00005033860.1): part of, IEA
- lncRNA (ENSSSCG00015021571.1): part of, IEA
- U5 spliceosomal RNA (ENSSSCG00035004382.1): part of, IEA
- U6 spliceosomal RNA (ENSSSCG00025000132.1): part of, IEA
- lncRNA (ENSSSCG00050058604.1): part of, IEA
- lncRNA (ENSSSCG00015040877.1): part of, IEA
- lncRNA (ENSSSCG00015024785.1): part of, IEA
- lncRNA (ENSSSCG00050048646.1): part of, IEA
- lncRNA (ENSSSCG00030000389.1): part of, IEA
- U6 spliceosomal RNA (ENSSSCG00030071354.1): part of, IEA
- lncRNA (ENSSSCG00060075862.1): part of, IEA
- lncRNA (ENSSSCG00065066061.1): part of, IEA
- lncRNA (ENSSSCG00060000388.1): part of, IEA
- lncRNA (ENSSSCG00045005173.1): part of, IEA
- lncRNA (ENSSSCG00015070089.1): part of, IEA
- lncRNA (ENSSSCG00045021255.1): part of, IEA
- lncRNA (ENSSSCG00060070377.1): part of, IEA
- lncRNA (ENSSSCG00040075295.1): part of, IEA
- lncRNA (ENSSSCG00055007667.1): part of, IEA
- lncRNA (ENSSSCG00005025331.1): part of, IEA
- lncRNA (ENSSSCG00055012400.1): part of, IEA
- lncRNA (ENSSSCG00045026919.1): part of, IEA
- U6 spliceosomal RNA (ENSSSCG00070004335.1): part of, IEA
- lncRNA (ENSSSCG00035066585.1): part of, IEA
- U6 spliceosomal RNA (ENSSSCG00025014507.1): part of, IEA
- U6 spliceosomal RNA (ENSSSCG00070003773.1): part of, IEA
- lncRNA (ENSSSCG00025052213.1): part of, IEA
- U5 spliceosomal RNA (ENSSSCG00040064229.1, ENSSSCG00060014784.1): part of, IEA
- lncRNA (ENSSSCG00055017902.1): part of, IEA
- U5 spliceosomal RNA (ENSSSCG00050019988.1, ENSSSCG00065054323.1): part of, IEA
- lncRNA (ENSSSCG00060015419.1): part of, IEA
- lncRNA (ENSSSCG00000062485.1): part of, IEA
- lncRNA (ENSSSCG00050049618.1): part of, IEA
- U6 spliceosomal RNA (ENSSSCG00050052710.1): part of, IEA
- U6 spliceosomal RNA (ENSSSCG00045025493.1): part of, IEA
- lncRNA (ENSSSCG00035062930.1): part of, IEA
- lncRNA (ENSSSCG00035070067.1, ENSSSCG00065023188.1): part of, IEA
- lncRNA (ENSSSCG00025047032.1, ENSSSCG00065072988.1): part of, IEA
- lncRNA (ENSSSCG00055026543.1): part of, IEA
- lncRNA (ENSSSCG00030013230.1): part of, IEA
- U5 spliceosomal RNA (ENSSSCG00070010592.1): part of, IEA
- lncRNA (ENSSSCG00045036981.1): part of, IEA
- lncRNA (ENSSSCG00035062481.1): part of, IEA
- lncRNA (ENSSSCG00005046202.1): part of, IEA
- lncRNA (ENSSSCG00065073328.1): part of, IEA
- lncRNA (ENSSSCG00050040503.1): part of, IEA
- lncRNA (ENSSSCG00005005456.1): part of, IEA
- lncRNA (ENSSSCG00070011519.1): part of, IEA
- lncRNA (ENSSSCG00025008192.1): part of, IEA
- U6 spliceosomal RNA (ENSSSCG00025018598.1): part of, IEA
- lncRNA (ENSSSCG00015006441.1): part of, IEA
- lncRNA (ENSSSCG00000054328.1): part of, IEA
- lncRNA (ENSSSCG00040049956.1): part of, IEA
- U6 spliceosomal RNA (multiple genes): part of, IEA
- lncRNA (ENSSSCG00060016540.1): part of, IEA
- lncRNA (ENSSSCG00030069648.1): part of, IEA
- lncRNA (ENSSSCG00030032385.1): part of, IEA
- lncRNA (ENSSSCG00025055068.1): part of, IEA
- U4 spliceosomal RNA (ENSSSCG00015038745.1): part of, IEA
- lncRNA (ENSSSCG00040039167.1): part of, IEA
- U6 spliceosomal RNA (ENSSSCG00025044780.1): part of, IEA
- U6 spliceosomal RNA (ENSSSCG00035060990.1): part of, IEA
- U4 spliceosomal RNA (ENSSSCG00070027821.1): part of, IEA
- lncRNA (ENSSSCG00040027102.1): part of, IEA
- lncRNA (ENSSSCG00040036730.1): part of, IEA
- lncRNA (ENSSSCG00030063092.1): part of, IEA
- U6 spliceosomal RNA (ENSSSCG00040033634.1): part of, IEA
- lncRNA (ENSSSCG00030022483.1): part of, IEA
- lncRNA (ENSSSCG00055020197.1): part of, IEA
- lncRNA (ENSSSCG00065023185.1): part of, IEA
- lncRNA (ENSSSCG00040074818.1): part of, IEA
- lncRNA (ENSSSCG00015027307.1): part of, IEA
- U6 spliceosomal RNA (ENSSSCG00005000626.1): part of, IEA
- U6 spliceosomal RNA (ENSSSCG00030041038.1): part of, IEA
- lncRNA (ENSSSCG00040012105.1): part of, IEA
- lncRNA (ENSSSCG00000041715.2): part of, IEA
- lncRNA (ENSSSCG00065012814.1): part of, IEA
- lncRNA (ENSSSCG00065035422.1): part of, IEA
- U5 spliceosomal RNA (ENSSSCG00005001753.1): part of, IEA
- U6 spliceosomal RNA (ENSSSCG00060029215.1): part of, IEA
- lncRNA (ENSSSCG00060028531.1): part of, IEA
- U6 spliceosomal RNA (ENSSSCG00030051118.1, ENSSSCG00060047444.1): part of, IEA
- lncRNA (ENSSSCG00005045357.1): part of, IEA
- lncRNA (ENSSSCG00030051929.1): part of, IEA
- lncRNA (ENSSSCG00015061716.1): part of, IEA
- lncRNA (ENSSSCG00005013161.1): part of, IEA
- lncRNA (ENSSSCG00060002347.1): part of, IEA
- lncRNA (ENSSSCG00035058679.1): part of, IEA
- U6 spliceosomal RNA (ENSSSCG00005018226.1): part of, IEA
- lncRNA (ENSSSCG00000057705.1): part of, IEA
- lncRNA (ENSSSCG00000053769.1): part of, IEA
- U5 spliceosomal RNA (ENSSSCG00030044697.1): part of, IEA
- lncRNA (ENSSSCG00035039685.1, ENSSSCG00055006412.1): part of, IEA
- lncRNA (ENSSSCG00030011536.1): part of, IEA
- lncRNA (ENSSSCG00045020136.1): part of, IEA
- lncRNA (ENSSSCG00060003787.1): part of, IEA
- lncRNA (ENSSSCG00040049517.1): part of, IEA
- lncRNA (ENSSSCG00030031721.1): part of, IEA
- lncRNA (ENSSSCG00030053548.1): part of, IEA
- U6 spliceosomal RNA (ENSSSCG00025060498.1, ENSSSCG00045014694.1): part of, IEA
- U6 spliceosomal RNA (ENSSSCG00025016274.1): part of, IEA
- lncRNA (ENSSSCG00015062623.1): part of, IEA
- lncRNA (ENSSSCG00065042125.1): part of, IEA
- lncRNA (ENSSSCG00060076223.1): part of, IEA
- lncRNA (ENSSSCG00060016096.1): part of, IEA
- lncRNA (ENSSSCG00060060449.1): part of, IEA
- U6 spliceosomal RNA (ENSSSCG00070019849.1): part of, IEA
- lncRNA (ENSSSCG00005045051.1): part of, IEA
- lncRNA (ENSSSCG00005021448.1): part of, IEA
- U6 spliceosomal RNA (ENSSSCG00040074406.1): part of, IEA
- lncRNA (ENSSSCG00000043655.2): part of, IEA
- lncRNA (ENSSSCG00005034872.1): part of, IEA
- lncRNA (ENSSSCG00015072363.1): part of, IEA
- lncRNA (ENSSSCG00015066935.1): part of, IEA
- lncRNA (ENSSSCG00060035881.1): part of, IEA
- lncRNA (ENSSSCG00055002139.1): part of, IEA
- lncRNA (ENSSSCG00030068798.1): part of, IEA
- lncRNA (ENSSSCG00065031701.1): part of, IEA
- lncRNA (ENSSSCG00055025204.1): part of, IEA
- U6 spliceosomal RNA (ENSSSCG00005000149.1): part of, IEA
- lncRNA (ENSSSCG00045027355.1): part of, IEA
- lncRNA (ENSSSCG00060075853.1): part of, IEA
- U5 spliceosomal RNA (ENSSSCG00050034530.1): part of, IEA
- lncRNA (ENSSSCG00030025946.1): part of, IEA
- lncRNA (ENSSSCG00000045815.1): part of, IEA
- lncRNA (ENSSSCG00060058715.1): part of, IEA
- U6 spliceosomal RNA (ENSSSCG00045025799.1): part of, IEA
- lncRNA (ENSSSCG00065006718.1): part of, IEA
- lncRNA (ENSSSCG00055014053.1): part of, IEA
- lncRNA (ENSSSCG00065036477.1): part of, IEA
- lncRNA (ENSSSCG00035033788.1): part of, IEA
- lncRNA (ENSSSCG00025021161.1): part of, IEA
- lncRNA (ENSSSCG00065035392.1): part of, IEA
- lncRNA (ENSSSCG00025036077.1): part of, IEA
